# GO0035589 g protein coupled purinergic nucleotide receptor signaling pathway

Organism: Mus musculus
Source: miEAA, miRWalk GO mature

microRNAs (7):
- mmu-miR-340-5p
- mmu-miR-181a-5p
- mmu-miR-7b-5p
- mmu-miR-149-5p
- mmu-miR-425-5p
- mmu-miR-15a-5p
- mmu-miR-297a-5p
